# Mouse 22 Ndnf HPF

Organism: Mus musculus
Source: Enrichr library Allen Brain Atlas 10x scRNA 2021
Set type: marker genes of a cell type
Resource: https://portal.brain-map.org/

Up-regulated or higher (108):
- Ngrn (neugrin, neurite outgrowth associated)
- Ctnnbip1 (catenin beta interacting protein 1)
- Ranbp17 (RAN binding protein 17)
- Myef2 (myelin basic protein expression factor 2, repressor)
- Zfp608 (zinc finger protein 608)
- Mpdz (multiple PDZ domain crumbs cell polarity complex component)
- Nars2 (asparaginyl-tRNA synthetase 2 (mitochondrial)(putative))
- Mtss2 (MTSS I-BAR domain containing 2)
- Anapc13 (anaphase promoting complex subunit 13)
- Tceal1 (transcription elongation factor A (SII)-like 1)
- 1500009L16Rik (RIKEN cDNA 1500009L16 gene)
- Socs5 (suppressor of cytokine signaling 5)
- Gpr137c (G protein-coupled receptor 137C)
- Itsn1 (intersectin 1 (SH3 domain protein 1A))
- Tmem33 (transmembrane protein 33)
- Ugcg (UDP-glucose ceramide glucosyltransferase)
- Sfxn1 (sideroflexin 1)
- Mrpl12 (mitochondrial ribosomal protein L12)
- Bola2 (bolA family member 2)
- Macroh2a1 (macroH2A.1 histone)
- Xiap (X-linked inhibitor of apoptosis)
- Gps2 (G protein pathway suppressor 2)
- Uri1 (URI1, prefoldin-like chaperone)
- Hs3st5 (heparan sulfate (glucosamine) 3-O-sulfotransferase 5)
- Grk3 (G protein-coupled receptor kinase 3)
- Lgi2 (leucine-rich repeat LGI family, member 2)
- Pola1 (polymerase (DNA directed), alpha 1)
- Tsc22d3 (TSC22 domain family, member 3)
- Psmd11 (proteasome (prosome, macropain) 26S subunit, non-ATPase, 11)
- Alg11 (ALG11 alpha-1,2-mannosyltransferase)
- Gemin7 (gem nuclear organelle associated protein 7)
- Slitrk4 (SLIT and NTRK-like family, member 4)
- Armcx3 (armadillo repeat containing, X-linked 3)
- Pfdn4 (prefoldin 4)
- Rab18 (RAB18, member RAS oncogene family)
- Ranbp1 (RAN binding protein 1)
- Tnks (tankyrase, TRF1-interacting ankyrin-related ADP-ribose polymerase)
- Rab39a (RAB39A, member RAS oncogene family)
- Smc6 (structural maintenance of chromosomes 6)
- Ralgapb (Ral GTPase activating protein, beta subunit (non-catalytic))
- Wwp1 (WW domain containing E3 ubiquitin protein ligase 1)
- Mrpl52 (mitochondrial ribosomal protein L52)
- Ppp1r11 (protein phosphatase 1, regulatory inhibitor subunit 11)
- Borcs7 (BLOC-1 related complex subunit 7)
- Ubac1 (ubiquitin associated domain containing 1)
- Rpl7a (ribosomal protein L7A)
- Rpl15 (ribosomal protein L15)
- Ier3ip1 (immediate early response 3 interacting protein 1)
- Triqk (triple QxxK/R motif containing)
- Capza1 (capping actin protein of muscle Z-line subunit alpha 1)
- Slc38a2 (solute carrier family 38, member 2)
- Ipo7 (importin 7)
- Samd4 (sterile alpha motif domain containing 4)
- Enho (energy homeostasis associated)
- Rab21 (RAB21, member RAS oncogene family)
- Ubxn2a (UBX domain protein 2A)
- Dnajc18 (DnaJ heat shock protein family (Hsp40) member C18)
- Hpf1 (histone PARylation factor 1)
- Dnlz (DNL-type zinc finger)
- Ndufc2 (NADH:ubiquinone oxidoreductase subunit C2)
- Gatad1 (GATA zinc finger domain containing 1)
- Eif2s3x (eukaryotic translation initiation factor 2, subunit 3, structural gene X-linked)
- Cdv3 (carnitine deficiency-associated gene expressed in ventricle 3)
- Bola3 (bolA family member 3)
- Spcs2 (signal peptidase complex subunit 2 homolog (S. cerevisiae))
- Mosmo (modulator of smoothened)
- Mrpl45 (mitochondrial ribosomal protein L45)
- Hsd17b12 (hydroxysteroid (17-beta) dehydrogenase 12)
- Ostm1 (osteopetrosis associated transmembrane protein 1)
- Eif4ebp2 (eukaryotic translation initiation factor 4E binding protein 2)
- Gclm (glutamate-cysteine ligase, modifier subunit)
- Nxpe4 (neurexophilin and PC-esterase domain family, member 4)
- Praf2 (PRA1 domain family 2)
- Faim (Fas apoptotic inhibitory molecule)
- 4930555F03Rik (RIKEN cDNA 4930555F03 gene)
- Tk2 (thymidine kinase 2, mitochondrial)
- Gab2 (growth factor receptor bound protein 2-associated protein 2)
- Snhg12 (small nucleolar RNA host gene 12)
- Epha10 (Eph receptor A10)
- Pnpla7 (patatin-like phospholipase domain containing 7)
- Agk (acylglycerol kinase)
- Zfp60 (zinc finger protein 60)
- Rbm8a (RNA binding motif protein 8a)
- Kantr (Kdm5c adjacent non-coding transcript)
- Vcf2 (VCP nuclear cofactor family member 2)
- Cnih1 (cornichon family AMPA receptor auxiliary protein 1)
- Rab10os (RAB10, member RAS oncogene family, opposite strand)
- Tcp11l1 (t-complex 11 like 1)
- Mrps10 (mitochondrial ribosomal protein S10)
- Pja1 (praja ring finger ubiquitin ligase 1)
- Gfpt1 (glutamine fructose-6-phosphate transaminase 1)
- Prxl2b (peroxiredoxin like 2B)
- Cspp1 (centrosome and spindle pole associated protein 1)
- Snrpa (small nuclear ribonucleoprotein polypeptide A)
- Smim12 (small integral membrane protein 12)
- Tbc1d9 (TBC1 domain family, member 9)
- Cep120 (centrosomal protein 120)
- Bcat1 (branched chain aminotransferase 1, cytosolic)
- Coro1c (coronin, actin binding protein 1C)
- Wdr44 (WD repeat domain 44)
- Mirg (miRNA containing gene)
- Hdlbp (high density lipoprotein (HDL) binding protein)
- Rps15a (ribosomal protein S15A)
- Tbl1x (transducin beta like 1 X-linked)
- Glod4 (glyoxalase domain containing 4)
- Hccs (holocytochrome c synthetase)
- Dlst (dihydrolipoamide S-succinyltransferase)
- Fam3c (FAM3 metabolism regulating signaling molecule C)

Down-regulated or lower (13):
- Marchf1 (membrane associated ring-CH-type finger 1)
- Syt7 (synaptotagmin VII)
- Tnik (TRAF2 and NCK interacting kinase)
- Klf9 (Kruppel-like transcription factor 9)
- Nxph1 (neurexophilin 1)
- Kcnq3 (potassium voltage-gated channel, subfamily Q, member 3)
- Grm7 (glutamate receptor, metabotropic 7)
- Khdrbs3 (KH domain containing, RNA binding, signal transduction associated 3)
- Lrrc7 (leucine rich repeat containing 7)
- Ephx4 (epoxide hydrolase 4)
- Cacna2d1 (calcium channel, voltage-dependent, alpha2/delta subunit 1)
- Sv2b (synaptic vesicle glycoprotein 2b)
- Tspan13 (tetraspanin 13)
